# hereditary spastic paraplegia 73

Organism: Homo sapiens
Source: Alliance of Genome Resources disease annotations
Evidence codes: IAGP association of genotype and phenotype

A hereditary spastic paraplegia that has material basis in mutation in the CPT1C gene on chromosome 19q13.

Associated genes (1):
- CPT1C (carnitine palmitoyltransferase 1C): implicated, IAGP

Identifier: DOID:0110818
Synonyms: autosomal dominant spastic paraplegia 73; autosomal dominant spastic paraplegia type 73; SPG73
Parent terms: is a autosomal dominant disease; is a hereditary spastic paraplegia
